Organism: Mus musculus (genes given as human orthologs)
Source: Harmonizome dataset MPO Gene-Phenotype Associations
Set type: phenotype
Association: gene-phenotype associations from phenotyping studies of knockout mice
Measurement: association by various assays depending on phenotype

Genes (10):
- HOXD12 (homeobox D12)
- RSPO2 (R-spondin 2)
- GAS1 (growth arrest specific 1)
- TBX15 (T-box transcription factor 15)
- BMPR1B (bone morphogenetic protein receptor type 1B)
- HOXD13 (homeobox D13)
- GDF5 (growth differentiation factor 5)
- SFRP2 (secreted frizzled related protein 2)
- ACVR1 (activin A receptor type 1)
- PTH (parathyroid hormone)

Gene set: short metatarsal bones
reduced length of the five bones of the hindpaws that articulate proximally with the cuneiform and cuboid bones of the tarsus and distally with the phalanges (Mammalian Phenotype Ontology, MP_0004635)
Link: http://www.informatics.jax.org/searches/Phat.cgi?id=MP:0004635
